AKIRIN1 (Homo sapiens): relations recorded in curated interaction databases

AKIRIN1 interacts with AKIRIN2 (IntAct/BioGRID) [PMID 28514442, 33961781, 34711951]; CSNK1A1 (BioGRID) [PMID 34711951]; ELAVL1 (BioGRID) [PMID 19322201]; FAM83H (BioGRID) [PMID 34711951]; GOPC (IntAct/BioGRID) [PMID 25416956]; HNRNPF (BioGRID) [PMID 34711951]; HNRNPL (BioGRID) [PMID 28611215]; PSMA2 (BioGRID) [PMID 33961781]; PSMA5 (BioGRID) [PMID 33961781]; PSMA6 (BioGRID) [PMID 35271311]; PSMB3 (IntAct/BioGRID) [PMID 28514442]; PSMB7 (BioGRID) [PMID 35271311]; PSMB9 (BioGRID) [PMID 33961781]; RAN (IntAct/BioGRID) [PMID 28514442]; RNF181 (BioGRID) [PMID 33961781]; SEC13 (BioGRID) [PMID 34711951]; SEC16A (BioGRID) [PMID 34711951]; TRIM25 (BioGRID) [PMID 29117863]; USP7 (IntAct/BioGRID) [PMID 35044719]; ZBTB2 (BioGRID) [PMID 34711951].